Organism: Homo sapiens
Source: miEAA, miRTarBase mature

microRNAs (34):
- hsa-miR-1226-3p
- hsa-miR-124-3p
- hsa-miR-16-1-3p
- hsa-miR-185-5p
- hsa-miR-222-5p
- hsa-miR-30a-3p
- hsa-miR-30d-3p
- hsa-miR-30e-3p
- hsa-miR-3125
- hsa-miR-3622a-3p
- hsa-miR-3622b-3p
- hsa-miR-3692-5p
- hsa-miR-3914
- hsa-miR-3916
- hsa-miR-3928-3p
- hsa-miR-4267
- hsa-miR-4306
- hsa-miR-4644
- hsa-miR-4704-3p
- hsa-miR-4722-3p
- hsa-miR-4731-5p
- hsa-miR-4733-3p
- hsa-miR-4796-3p
- hsa-miR-5192
- hsa-miR-548az-5p
- hsa-miR-548t-5p
- hsa-miR-5589-5p
- hsa-miR-6071
- hsa-miR-622
- hsa-miR-6727-3p
- hsa-miR-6765-3p
- hsa-miR-6859-5p
- hsa-miR-92a-3p
- hsa-miR-93-3p

microRNA set: CCDC86
